WUS (AT2G17950)
Arabidopsis thaliana, AGRIS AtRegNet

Confirmed direct targets, activated, PMID 11440721 (1):
AG
